Organism: Mus musculus
Source: Mouse Genome Informatics, Mammalian Phenotype annotations of single-gene genotypes

Genes whose perturbation gives this phenotype (1):
- Auts2 (autism susceptibility candidate 2): Auts2<tm1.2Mhos>/Auts2<tm1.2Mhos> PMID:25533347; Auts2<tm1.2Mhos>/Auts2<+> PMID:25533347

Further genes annotated to more specific terms (6):
Basp1, Chrne, Gas7, Ky, Mir206, Scyl1

Phenotype: abnormal collateral sprouting
aberrant response of a neuron to form new neuritic processes (sprouts) that emerge from the nerve fibers or terminal arborizations in response to nerve injury (such as section or denervation), application of neurotoxin, or target tissue atrophy (usually due to disease)
Identifier: MP:0010726
Parent terms: is a abnormal neuron physiology
Child terms with annotated genes: abnormal motor nerve collateral sprouting (6)
